GO term: mRNA 5'-diphosphatase activity
Species: Pseudomonas aeruginosa PAO1
Database: Gene Ontology annotations
Description: Catalysis of the removal of a 5' terminal diphosphate from the 5'-triphosphate end of an mRNA, leaving a 5'-monophosphate end.
Identifier: GO:0034353
Parent terms: is a polynucleotide 5'-phosphatase activity; is a pyrophosphatase activity; is a catalytic activity, acting on RNA
Aspect: molecular function
Evidence codes: IBA biological aspect of ancestor; IEA electronic annotation; IMP mutant phenotype

Genes annotated directly (1):
- rppH: enables, IMP PMID:28833678; IBA; IEA
